# Liver Failure

Organism: Homo sapiens
Source: Harmonizome dataset HuGE Navigator Gene-Phenotype Associations
Set type: phenotype
Association: gene-phenotype associations by automated GWAS curation
Measurement: genetic association by text-mining

Genes (24):
IFNAR1, CYP3A5, TANK, TNF, HLA-DQB1, TLR2, MAN1B1, ABCB1, LTA, HLA-DQA1, IL10, KRT8, POR, HFE, IL1RN, ABO, TGFB1, IFNL3, MBL2, TLR4, CYP2C19, KRT18, IL16, IL1B
